SNHG5
Homo sapiens, miEAA, NPInter precursor

microRNAs (7):
- hsa-mir-32
- hsa-mir-26a-1
- hsa-mir-6807
- hsa-mir-98
- hsa-mir-24-1
- hsa-mir-107
- hsa-mir-30c-1
